Gene list: rpl35a
Species: Danio rerio
Database: FishEnrichr library GO Biological Process 2018
Set type: genes annotated to a Gene Ontology biological process

Genes (53):
tiprl, atxn7, fto, mcl1a, myb, fcho2, auts2a, vcp, lin28ab, smg7, tab2, mtm1, opa1, lin28b, smg5, rpl24, mob1a, rps8a, chd7, apela, rpl38, rps19, stra6, hip1, cul2,
mcm5, apoa2, gne, atp5if1b, pitpnaa, atp13a2, ndufaf7, mtmr14, rps29, pcsk7, gart, rps14, eef2b, upf1, ca8, mbnl2, slc16a2, paics, mcl1b, mapk3, rps15, prpf4, rpl28, ttpa, rpl35,
smg6, prmt8b, upf2
